Compounds and their targets, Probes & Drugs
Organism: Homo sapiens
Each line gives the genes, then the name.

ALDH1A1 (biochemical pActivity 6.05) -> PD232467
ALDH1A1 (biochemical pActivity 6.05); RORC (biochemical pActivity 4.95); LMNA (biochemical pActivity 4.45) -> bis(4-methylphenyl)methanone
ALDH1A1 (biochemical pActivity 6.1); GAA (biochemical pActivity 4.4); KDM4E (biochemical pActivity 4.65) -> PD234038
ALDH1A1 (biochemical pActivity 6.15); HPGD (biochemical pActivity 5.75) -> PD232339
ALDH1A1 (biochemical pActivity 6.2); DNAB (biochemical pActivity 4.77); RECA (biochemical pActivity 4.84) -> PD227089
ALDH1A1 (biochemical pActivity 6.2); LMNA (biochemical pActivity 4.45); AMPC (biochemical pActivity 5.55) -> PD226794
ALDH1A1 (biochemical pActivity 6.25) -> PD228006
ALDH1A1 (biochemical pActivity 6.25); KMT2A (biochemical pActivity 4.6); MEN1 (biochemical pActivity 4.6) -> PD230026
ALDH1A1 (biochemical pActivity 6.35); NPSR1 (biochemical pActivity 5.0); AMPC (biochemical pActivity 5.1) -> PD231377
ALDH1A1 (biochemical pActivity 6.37); STAT3 (inhibitor; biochemical pActivity 4.89; cellular pActivity 5.72) -> Napabucasin
ALDH1A1 (biochemical pActivity 6.45); LMNA (biochemical pActivity 4.5) -> WAY-215361
ALDH1A1 (biochemical pActivity 6.45); RORC (biochemical pActivity 4.45); LMNA (biochemical pActivity 5.25) -> WAY-352554
ALDH1A1 (biochemical pActivity 6.55) -> PD228687
ALDH1A1 (biochemical pActivity 6.55); CA2 (inhibitor) -> PD002162
ALDH1A1 (biochemical pActivity 6.57); MGLL (covalent; biochemical pActivity 5.39); FAAH (covalent) -> PD135247
ALDH1A1 (biochemical pActivity 6.62) -> WAY-276203
ALDH1A1 (biochemical pActivity 6.65) -> PD234054
ALDH1A1 (biochemical pActivity 6.65); KMT2A (biochemical pActivity 4.05); MAPT (biochemical pActivity 4.55) -> WAY-326327
ALDH1A1 (biochemical pActivity 6.7) -> PD229807
ALDH1A1 (biochemical pActivity 6.85) -> PD230291
ALDH1A1 (biochemical pActivity 6.85); KDM4E (biochemical pActivity 5.7); IMPA1 (biochemical pActivity 5.0) -> PD229547
ALDH1A1 (biochemical pActivity 6.85); MAPT (biochemical pActivity 4.65); AMPC (biochemical pActivity 5.3) -> PD227132
ALDH1A1 (biochemical pActivity 6.95); AMPC (biochemical pActivity 4.7); LMNA (biochemical pActivity 5.25) -> PD230853
ALDH1A1 (biochemical pActivity 6.95); MAPK1 (biochemical pActivity 5.0); PPARG (cellular pActivity 5.6) -> GARDENIN B
ALDH1A1 (biochemical pActivity 7.15); RORC (biochemical pActivity 4.8) -> PD228817
ALDH1A1 (biochemical pActivity 7.22); ALDH2 (biochemical pActivity 5.68); ALDH3A1 (biochemical pActivity 4.8) -> PD217599
ALDH1A1 (biochemical pActivity 7.39; cellular pActivity 5.14) -> NCT-501
ALDH1A1 (biochemical pActivity 7.4) -> PD228214
ALDH1A1 (biochemical pActivity 7.6) -> METHYL NICOTINATE
ALDH1A1 (biochemical pActivity 8.15; cellular pActivity 5.7) -> ALDH1A1-IN-2
ALDH1A1 (inhibitor; covalent) -> PD193448
ALDH1A2 (biochemical pActivity 5.48) -> KOTX1
ALDH1A3 (biochemical pActivity 6.52) -> ALDH1A3-IN-2
ALDH1A3 (biochemical pActivity 6.58) -> ALDH1A3-IN-3
ALDH1B1 (biochemical pActivity 7.52) -> STL5-T-0057
ALDH2 (biochemical pActivity 5.3); ALDH1A3 (biochemical pActivity 5.3); ALDH1A1 (biochemical pActivity 8.1; cellular pActivity 6.46) -> PD134680
ALDH2 (biochemical pActivity 5.37); TGR (biochemical pActivity 6.7) -> Alda 1
ALDH2 (biochemical pActivity 5.67); ALDH1A1 (biochemical pActivity 6.48); ALDH3A1 (biochemical pActivity 6.44) -> KS106
ALDH2 (biochemical pActivity 6.39); ALDH3A1 (biochemical pActivity 4.96); ALDH1A1 (biochemical pActivity 7.05) -> PD217459
ALDH2 (biochemical pActivity 6.82) -> WAY-323026
